Organism: Homo sapiens
Source: DIANA-TarBase v9

Targets supported by HITS-CLIP (3):
- SETD2 (SET domain containing 2, histone lysine methyltransferase)
- SENP6 (SUMO specific peptidase 6)
- ZFY (zinc finger protein Y-linked)

microRNA: hsa-miR-548aq-3p
